# VPS51

Organism: Homo sapiens
Source: miEAA, NPInter mature

microRNAs (2):
hsa-miR-324-3p, hsa-miR-182-3p
